Disease: Stargardt disease 3
Species: Drosophila melanogaster
Database: Alliance of Genome Resources disease annotations
Description: A stargardt disease that is characterized by macular pigmentary changes and yellow flecks and macular retinal pigment epithelium defects and has material basis in heterozygous mutation in the ELOVL4 gene on chromosome 6q14.
Identifier: DOID:0061238
Synonyms: Macular dystrophy, autosomal dominant, chromosome 6-linked,; Macular dystrophy with flecks, type 3; Stargardt-Like Macular Dystrophy, Autosomal Dominant; STGD3
Parent terms: is a Stargardt disease
Evidence codes: IEA electronic annotation

Associated genes (2):
- Elo68alpha (Elongase 68alpha): implicated via orthology, IEA based on ELOVL4 (Hsa)
- Elo68beta (Elongase 68beta): implicated via orthology, IEA based on ELOVL4 (Hsa)
